placental insufficiency
Mus musculus, Alliance of Genome Resources disease annotations

A placenta disease that is characterized by insufficient blood flow to the placenta during pregnancy.

Identifier: DOID:3891
Synonyms: placental dysfunction; uteroplacental insufficiency; uteroplacental vascular insufficiency
Parent terms: is a placenta disease
Evidence codes: IEA electronic annotation; TAS traceable author statement

Associated genes (11):
- Emp2 (epithelial membrane protein 2): implicated, TAS (Emp2<tm1.1Tac>) PMID:28295343
- Agtr1a (angiotensin II receptor, type 1a): marker via orthology, IEA based on Agtr1a (Rno)
- Grin1 (glutamate receptor, ionotropic, NMDA1 (zeta 1)): marker via orthology, IEA based on Grin1 (Rno)
- Serpine1 (serine (or cysteine) peptidase inhibitor, clade E, member 1): marker via orthology, IEA based on SERPINE1 (Hsa)
- Epo (erythropoietin): implicated via orthology, IEA based on EPO (Hsa)
- Cyp19a1 (cytochrome P450, family 19, subfamily a, polypeptide 1): marker via orthology, IEA based on Cyp19a1 (Rno)
- Grin2a (glutamate receptor, ionotropic, NMDA2A (epsilon 1)): marker via orthology, IEA based on Grin2a (Rno)
- Pdx1 (pancreatic and duodenal homeobox 1): marker via orthology, IEA based on Pdx1 (Rno)
- Ppargc1a (peroxisome proliferative activated receptor, gamma, coactivator 1 alpha): marker via orthology, IEA based on Ppargc1a (Rno)
- Itga2 (integrin alpha 2): marker via orthology, IEA based on Itga2 (Rno)
- Grin2b (glutamate receptor, ionotropic, NMDA2B (epsilon 2)): marker via orthology, IEA based on Grin2b (Rno)
